DTX3 (Homo sapiens): relations recorded in curated interaction databases

DTX3 interacts with AHNAK (BioGRID) [PMID 33403043]; APEX1 (BioGRID) [PMID 28986522]; ARF5 (IntAct/BioGRID) [PMID 32296183]; ARPC2 (BioGRID) [PMID 33403043]; ATP5F1A (BioGRID) [PMID 33403043]; ATP5F1B (BioGRID) [PMID 33403043]; BAG3 (IntAct/BioGRID) [PMID 32296183]; CHFR (IntAct/BioGRID) [PMID 26186194, 28514442, 33961781]; CIAO3 (IntAct/BioGRID) [PMID 26186194, 28514442, 33961781]; CLTC (BioGRID) [PMID 33403043]; CUL3 (BioGRID) [PMID 35563538]; DLST (BioGRID) [PMID 33403043]; DTX1 (HPRD) [PMID 11226752]; DTX2 (HPRD) [PMID 11226752]; EEF2 (BioGRID) [PMID 33403043]; EFHD2 (BioGRID) [PMID 33403043]; EPM2AIP1 (IntAct/BioGRID) [PMID 32296183]; FAM90A1 (IntAct/BioGRID) [PMID 32296183]; FARSB (IntAct/BioGRID) [PMID 26186194, 28514442]; FLNA (BioGRID) [PMID 33403043]; FLNB (BioGRID) [PMID 33403043]; FLNC (BioGRID) [PMID 33403043]; FLOT2 (BioGRID) [PMID 33403043]; FYN (IntAct/BioGRID) [PMID 32296183]; GANAB (BioGRID) [PMID 33403043].
DTX3 interacts with GDA (IntAct/BioGRID) [PMID 28514442, 33961781]; GGNBP2 (BioGRID) [PMID 33961781]; GRB2 (IntAct/BioGRID) [PMID 32296183]; HNRNPA1 (BioGRID) [PMID 33403043]; HNRNPH1 (BioGRID) [PMID 33403043]; HNRNPU (BioGRID) [PMID 33403043]; HSP90AA1 (BioGRID) [PMID 33403043]; IMMT (BioGRID) [PMID 33403043]; IQGAP1 (BioGRID) [PMID 33403043]; ITIH2 (BioGRID) [PMID 33403043]; ITSN1 (IntAct/BioGRID) [PMID 26186194, 28514442, 33961781]; LYN (BioGRID) [PMID 23503679]; MAPK9 (IntAct/BioGRID) [PMID 26186194, 28514442, 32296183]; MYL6B (BioGRID) [PMID 33403043]; MYO5A (BioGRID) [PMID 33403043]; NCK2 (IntAct/BioGRID) [PMID 32296183]; NDUFAF5 (IntAct/BioGRID) [PMID 26186194, 28514442, 33403043, 33961781]; NDUFS6 (IntAct/BioGRID) [PMID 26186194, 28514442]; NFKBID (IntAct/BioGRID) [PMID 32296183]; NMD3 (IntAct/BioGRID) [PMID 26186194, 28514442, 33961781]; NOTCH2 (BioGRID) [PMID 31854042]; OSTF1 (BioGRID) [PMID 32296183]; PARP1 (BioGRID) [PMID 33403043]; PARP11 (IntAct/BioGRID) [PMID 32296183]; PARP2 (BioGRID) [PMID 33961781].
DTX3 interacts with PDZD8 (BioGRID) [PMID 33403043]; PFN2 (BioGRID) [PMID 33403043]; PRDX5 (BioGRID) [PMID 33403043]; PRKDC (BioGRID) [PMID 33403043]; PTK6 (IntAct/BioGRID) [PMID 32296183]; RAC2 (BioGRID) [PMID 33403043]; RACK1 (BioGRID) [PMID 33403043]; RAD50 (BioGRID) [PMID 33961781]; RAN (BioGRID) [PMID 33403043]; RBMX (BioGRID) [PMID 33403043]; RNF114 (IntAct/BioGRID) [PMID 26186194, 28514442, 33961781]; RNF141 (IntAct/BioGRID) [PMID 22493164]; RNF38 (IntAct/BioGRID) [PMID 22493164]; RPL12 (BioGRID) [PMID 33403043]; RPL4 (BioGRID) [PMID 33403043]; RPL7 (BioGRID) [PMID 33403043]; RPL7A (BioGRID) [PMID 33403043]; RPS13 (BioGRID) [PMID 33403043]; RPS8 (BioGRID) [PMID 33403043]; RRBP1 (BioGRID) [PMID 33403043]; SLC25A3 (BioGRID) [PMID 33403043]; SPRED1 (IntAct) [PMID 32814053]; SPTBN1 (BioGRID) [PMID 33403043]; SVIL (BioGRID) [PMID 33403043]; TCEANC (IntAct/BioGRID) [PMID 32296183].
DTX3 interacts with TP53 (BioGRID) [PMID 35782979]; TRAF4 (IntAct/BioGRID) [PMID 22493164, 32296183]; TRIM21 (BioGRID) [PMID 33403043]; TRIP10 (IntAct/BioGRID) [PMID 32296183]; TUFM (BioGRID) [PMID 33403043]; UBASH3A (IntAct/BioGRID) [PMID 32296183]; UBASH3B (IntAct/BioGRID) [PMID 32296183]; UBE2D1 (IntAct/BioGRID) [PMID 19549727, 32296183]; UBE2D2 (IntAct/BioGRID) [PMID 19549727, 29643511]; UBE2D3 (IntAct/BioGRID) [PMID 19549727, 32296183]; UBE2D4 (IntAct/BioGRID) [PMID 19549727, 32296183]; UBE2DNL (IntAct/BioGRID) [PMID 19549727]; UBE2E1 (IntAct/BioGRID) [PMID 19549727]; UBE2E2 (IntAct/BioGRID) [PMID 19549727]; UBE2E3 (IntAct/BioGRID) [PMID 19549727]; UBE2H (IntAct/BioGRID) [PMID 19549727]; UBE2K (IntAct/BioGRID) [PMID 19549727, 25416956, 32296183]; UBE2L3 (IntAct/BioGRID) [PMID 19549727, 29643511]; UBE2L6 (IntAct/BioGRID) [PMID 19549727, 32296183]; UBE2V1 (IntAct/BioGRID) [PMID 19549727]; UBE2W (IntAct/BioGRID) [PMID 19549727]; UEVLD (IntAct/BioGRID) [PMID 19549727]; USP1 (BioGRID) [PMID 23105109]; USP2 (IntAct/BioGRID) [PMID 23105109, 32296183]; USP21 (BioGRID) [PMID 23105109].
DTX3 interacts with XIAP (IntAct/BioGRID) [PMID 22493164]; XRCC5 (BioGRID) [PMID 33403043]; YES1 (IntAct/BioGRID) [PMID 32296183]; ZDHHC17 (IntAct/BioGRID) [PMID 24705354]; ZMYND19 (IntAct/BioGRID) [PMID 32296183].